Organism: Homo sapiens
Source: DSigDB
Evidence: PubChem bioassay activity

Targets (4):
- CYP1A2 (cytochrome P450 family 1 subfamily A member 2)
- CYP2C9 (cytochrome P450 family 2 subfamily C member 9): Potency 12.5893 uM
- EHMT2 (euchromatic histone lysine methyltransferase 2): Potency 10.6213 uM
- THPO (thrombopoietin): Potency 6.3096 uM

Compound: spermidine
